Organism: Arabidopsis thaliana
Source: Gene Ontology annotations
Aspect: cellular component
Evidence codes: IDA direct assay; IEA electronic annotation; ISS sequence or structural similarity

Genes annotated directly (40):
- ATPD (F-type H+-transporting ATPase subunit delta): located in, IDA PMID:16923014
- RPE (D-ribulose-5-phosphate-3-epimerase): located in, IDA PMID:16923014
- CRB (chloroplast RNA binding protein): located in, IDA PMID:16633814; IDA PMID:16923014
- ACR11 (uridylyltransferase-like protein): located in, IDA PMID:16923014
- MDH (malate dehydrogenase): located in, IDA PMID:16923014
- THI1 (thiazole biosynthetic enzyme, chloroplast (ARA6) (THI1) (THI4)): located in, IDA PMID:16923014
- ASP5 (aspartate aminotransferase 5): located in, IDA PMID:16923014
- atpA (ATP synthase CF1 alpha subunit): located in, IDA PMID:16923014
- CB5-A (cytochrome B5 isoform A): located in, IDA PMID:17322552
- CSP41A (chloroplast stem-loop binding protein of 41 kDa): located in, ISS
- AT1G67280 (Glyoxalase/Bleomycin resistance protein/Dioxygenase superfamily protein): located in, IDA PMID:16923014
- PSB29 (photosystem II reaction center PSB29 protein): located in, IDA PMID:15516501; IDA PMID:16582010
- SIR (sulfite reductase): located in, IDA PMID:16923014
- CAT2: located in, IDA PMID:16923014
- 2-Cys Prx B (2-cysteine peroxiredoxin B): located in, IDA PMID:16923014; IEA
- SHM1 (serine transhydroxymethyltransferase 1): located in, IDA PMID:16923014
- AOR (Oxidoreductase, zinc-binding dehydrogenase family protein): located in, IDA PMID:16923014
- atpB (ATP synthase CF1 beta subunit): located in, IDA PMID:16923014
- PGM: located in, IDA PMID:16923014
- CA1 (carbonic anhydrase 1): located in, IDA PMID:16923014
- CPN60A (chaperonin-60alpha): located in, IDA PMID:33326777
- HCEF1 (high cyclic electron flow 1): located in, IDA PMID:16923014
- PHR2 (photolyase/blue-light receptor 2): is active in, IDA PMID:41410382
- PGK1 (phosphoglycerate kinase 1): located in, IDA PMID:16923014
- AT2G35040 (AICARFT/IMPCHase bienzyme family protein): located in, IDA PMID:16923014
- MDAR6 (monodehydroascorbate reductase 6): located in, IDA PMID:16923014
- GAPA (glyceraldehyde 3-phosphate dehydrogenase A subunit): located in, IDA PMID:16923014
- AT3G11630 (Thioredoxin superfamily protein): located in, IDA PMID:16923014; IEA
- RCA (rubisco activase): located in, IDA PMID:16923014
- GAPB (glyceraldehyde-3-phosphate dehydrogenase B subunit): located in, IDA PMID:16923014
- OEP6 (outer envelope membrane protein): colocalizes with, IDA PMID:30521026
- FIB (fibrillin): located in, IDA PMID:16923014
- AT2G37220 (RNA-binding (RRM/RBD/RNP motifs) family protein): located in, IDA PMID:16923014
- PRK (phosphoribulokinase): located in, IDA PMID:16923014
- AT4G04650 (RNA-directed DNA polymerase (reverse transcriptase)-related family protein): located in, IDA PMID:16923014
- CPN60B (chaperonin 60 beta): located in, IDA PMID:16923014
- GSTF8 (glutathione S-transferase phi 8): located in, IDA PMID:16923014
- THM1 (thioredoxin M-type 1): located in, IDA PMID:16923014
- ADT2 (arogenate dehydratase 2): located in, IDA PMID:30252596
- AOC2 (allene oxide cyclase 2): located in, IDA PMID:16923014

GO term: stromule
Thin filamentous structure extending from the surface of all plastid types examined so far, including chloroplast, proplastid, etioplast, leucoplast, amyloplast, and chromoplast. In general, stromules are more abundant in tissues containing non-green plastids, and in cells containing smaller plastids. The primary function of stromules is still unresolved, although the presence of stromules markedly increases the plastid surface area, potentially increasing transport to and from the cytosol. Other functions of stromules, such as transfer of macromolecules between plastids and starch granule formation in cereal endosperm, may be restricted to particular tissues and cell types.
Identifier: GO:0010319
Parent terms: is a cellular anatomical structure; part of plastid envelope
